Organism: Homo sapiens
Source: ChEA3 tissue library, circulatory
Content: genes co-expressed with the factor in samples of this tissue

Co-expressed genes (300):
MYDGF TMED9 SPRYD3 RRAGA AP2M1 GET3 SIGMAR1 ELOVL1 SLC35C1 TCTA VPS25 AP2S1 ALDOA DHPS SMAGP KDELR1 GDI1 NCLN FXYD5 COPE TRAPPC1 C11orf68 TMEM141 LAMTOR1 NDUFAF3
TAX1BP3 DDA1 DDOST CHID1 SH3BGRL3 SNX17 SSR2 SLC25A11 GIPC1 ALG3 TCTN3 PREB RTL8C CREB3 EMD BLOC1S4 YIF1B SCYL1 MRPL43 AGPAT1 COPS6 SH3BP5L PHF23 STYXL1 YIPF3
ILK POLDIP3 ARF1 CANT1 MARVELD1 MAEA NACC1 MRPL24 G6PC3 RIC8A CKAP4 DPM2 MRPL17 CAPZB MEA1 ARPC1A POLR2L AP1S1 RHOG LASP1 AKT1S1 SERTAD3 CDIPT CDR2L FARSA
ERGIC1 DESI1 CAPN1 DCTD PSMB5 FIBP TSPAN17 SLC35B2 BABAM1 RNF25 SCAMP2 MED27 RAB3A PPP1R11 DMAC1 B4GALT3 NRBP1 PI4KB EMC7 RABGGTA PSMD3 SRM KCTD17 CD151 SWI5
JOSD2 ZDHHC16 RAB5C PEX19 RAB35 EMP3 ARFIP2 RP11-73M18.2 SCAMP3 TPD52L2 TOR1A MGAT1 TAGLN2 BCKDK CLPP CA5BP1 TNFRSF12A WDR1 SLC61A1 COPZ1 RHOC GPAA1 CUTA LMF2 SNAPC2
DNAJC30 PRAF2 ZDHHC5 SMPD1 MPG SLC25A22 AP2A1 TWF2 ERCC2 DEGS1 NCDN COA4 DUSP14 TMEM171 RNPEP SLC38A12 GMPPA ARF3 YKT6 GBA1 PI4K2A TMEM115 TMEM256-PLSCR3 CDC42EP2 DRAP1
SF3B5 UBE2Z FDX2 PGAM1 CHLSN TEX261 ELOF1 CD99 BET1L TRIR AHSA1 FADD MOB3A PLPPR2 SZRD1 YIF1A TSPAN4 SNX12 RIN1 ZNF668 DPP3 MRPL52 SIRT6 ANXA6 CYB5R3
TM9SF1 RMDN3 B4GALT2 TRIP6 DCTN3 PPIB TMEM214 TALDO1 PLOD3 GNA11 PLIN3 SYDE1 DYNLL1 ABCB8 HGH1 PSMB2 TMEM230 ACTR1A VPS26B SLC39A13 PPP1R7 LGALS1 RNF167 QDPR PDZD11
CLPTM1 P4HB GSTP1 MAPK3 MMP14 KXD1 TPRG1L ASCC2 USB1 PEF1 PRDX6 IDH3G RABAC1 TSPO FNTB WIPI2 GOSR2 STUB1 RNF26 ARAF FTSJ1 PARS2 DDRGK1 FCRLB FAM86EP
B4GALT7 TMX2 MAGED1 SEC61A1 PDE6D PRDX4 ST6GALNAC4 ARHGAP1 MIEN1 UBE2M MUL1 CBR1 FXR2 SLC39A7 ISOC2 ATP6V0D1 GFUS S100A11 MAP7D1 TNPO2 RRAS XKR8 MDH2 GNB2 SLC25A20
MRPS11 MPV17L2 ARHGDIA GLMP POFUT1 C1orf122 ATG13 DHDDS PSMF1 RAB1B HMBS SLC25A38 FKBP8 SNU13 IPO13 PPDPF ATP6V0C PGAP2 CSNK2B REXO4 CCDC71 PPP2R1A MPDU1 MRPL10 ZDHHC9
SMARCAL1 KLC2 ATOSB TXNDC11 GSTO1 CDC37 NME4 RAB11FIP5 SMIM29 KCTD5 PIGS GPR108 POLD4 SDF4 MTX1 FLYWCH2 NOL6 NDUFA8 GADD45GIP1 NAA10 NDUFS2 TADA3 HARS1 B3GAT3 STK16

Transcription factor: MLX (MAX dimerization protein MLX)
